DUSP19
Homo sapiens, miEAA, miRTarBase mature

microRNAs (45):
- hsa-miR-1247-3p
- hsa-miR-127-5p
- hsa-miR-1273h-5p
- hsa-miR-1303
- hsa-miR-149-3p
- hsa-miR-16-1-3p
- hsa-miR-1827
- hsa-miR-1910-3p
- hsa-miR-24-3p
- hsa-miR-2467-3p
- hsa-miR-30b-3p
- hsa-miR-3160-3p
- hsa-miR-3192-5p
- hsa-miR-320e
- hsa-miR-3612
- hsa-miR-3689a-3p
- hsa-miR-3689b-3p
- hsa-miR-3689c
- hsa-miR-377-5p
- hsa-miR-3928-5p
- hsa-miR-4252
- hsa-miR-4257
- hsa-miR-4284
- hsa-miR-4487
- hsa-miR-455-3p
- hsa-miR-4635
- hsa-miR-4728-5p
- hsa-miR-5186
- hsa-miR-558
- hsa-miR-6086
- hsa-miR-6499-3p
- hsa-miR-650
- hsa-miR-6511a-5p
- hsa-miR-6516-5p
- hsa-miR-6758-5p
- hsa-miR-6779-5p
- hsa-miR-6780a-5p
- hsa-miR-6785-5p
- hsa-miR-6799-5p
- hsa-miR-6806-3p
- hsa-miR-6807-5p
- hsa-miR-6856-5p
- hsa-miR-6883-5p
- hsa-miR-7106-5p
- hsa-miR-7843-3p
